Life stage: 154 min post first-cleavage Ce
Species: Caenorhabditis elegans
Database: WormBase development annotations
Description: The time period encompassing the 154th minute post first cleavage at 20 Centigrade with respect to Sulston's lineage tree.
Identifier: WBls:0000265
Parent terms: is a occurrent; is a C. elegans life stage occurring during gastrulation; part of gastrulating embryo Ce

Genes expressed at this stage: WBPaper00040986 (95):
swsn-7 sma-9 nob-1 hlh-1 R144.3 attf-2 cnd-1 cwn-1 myrf-2 sdz-38 tlp-1 F21D5.9 mir-57 his-72 end-3 sea-1 mab-5 nhr-69 elt-2 ceh-21 lsy-27 nhr-2 elt-6 tbx-11 tps-2
lin-39 ceh-27 lin-26 fkh-4 pgp-2 sdz-28 egl-5 ceh-32 pax-3 end-1 sup-37 eef-1A.1 hmg-1.2 cdc-5L lin-1 irx-1 saeg-2 nfyb-1 pbrm-1 hmg-11 pgp-3 hlh-26 moe-3 tbx-9 aptf-4
ceh-36 dpl-1 alr-1 cep-1 zip-9 elt-1 ceh-6 isw-1 pes-1 tbx-8 ref-2 lin-11 hsp-3 die-1 nhr-57 pal-1 mep-1 lir-2 dve-1 glp-1 hnd-1 sdc-2 C25D7.10 F38C2.7 tbx-38
nhr-25 ZK185.1 pha-4 elt-7 mml-1 lin-13 skr-8 ref-1 C50F7.5 tbx-37 T22C8.3 gadr-1 F16B12.6 dsl-1 egl-27 ceh-43 eor-1 hlh-3 B0310.2 unc-130
